GO term: high-density lipoprotein particle remodeling
Species: Danio rerio
Database: Gene Ontology annotations
Description: The acquisition, loss or modification of a protein or lipid within a high-density lipoprotein particle, including the hydrolysis of triglyceride by hepatic lipase, with the subsequent loss of free fatty acid, and the transfer of cholesterol esters from LDL to a triglyceride-rich lipoprotein particle by cholesteryl ester transfer protein (CETP), with the simultaneous transfer of triglyceride to LDL.
Identifier: GO:0034375
Synonyms: HDL remodeling; HDL remodelling; high-density lipoprotein particle remodelling
Parent terms: is a plasma lipoprotein particle remodeling
Aspect: biological process
Evidence codes: IBA biological aspect of ancestor

Genes annotated directly (2):
- lplb (lipoprotein lipase b): involved in, IBA
- lpl2a (lipoprotein lipase 2 a): involved in, IBA
